Organism: Drosophila melanogaster
Source: FlyEnrichr library GO Biological Process 2018
Set type: genes annotated to a Gene Ontology biological process

Genes (17):
- B52 (B52)
- c12
- CG14230 (uncharacterized protein)
- CG2685 (uncharacterized protein)
- CG3335 (uncharacterized protein)
- CG6686 (uncharacterized protein)
- lark (lark)
- maca (maca)
- Prp39 (pre-mRNA processing factor 39)
- Rbp1 (RNA-binding protein 1)
- Rbp1-like (Rbp1-like)
- Rsf1 (Repressor splicing factor 1)
- SC35 (SR family splicing factor SC35)
- SF2 (Splicing factor 2)
- snRNP-U1-C (small ribonucleoprotein particle U1 subunit C)
- su(w[a]) (suppressor of white-apricot)
- x16 (x16 splicing factor)

Set: mRNA cis splicing, via spliceosome (GO:0045292)
